SysMyo Muscle Gene Sets
Homo sapiens, Enrichr library Enrichr Libraries Most Popular Genes

Set type: genes that appear most often in gene set libraries or data types
Resource: http://amp.pharm.mssm.edu/Enrichr

Genes (103):
ACAA2, ACTA1, ACTC1, ACTN3, ADSS1, ANKRD1, ANKRD2, ANXA2, APOBEC2, AQP1, BASP1, BDH1, BEX1, BGN, C1QTNF3, CASQ1, CASQ2, CCN2, CCND1, CD24, CD53, CD68, CD74, CDKN1A, CEBPD,
CHRNA1, CILP, CKM, CKS1B, COL1A1, COL1A2, COL3A1, COL4A1, COL5A2, COL6A1, COL6A2, COL6A3, COL8A1, COX8BP, CSRP3, CTSS, DDIT4, DHRS7C, EGLN3, EGR1, FBN1, FBP2, FHL1, FSTL1, GADD45A,
H2-AA, HRC, HSPB6, HSPB7, ID2, IGFBP7, ITGB1BP2, LGALS3, LGMN, LMOD2, MARCKS, MB, MCM5, MFAP5, MGP, MPEG1, MT1, MT2A, MYBPC2, MYBPH, MYH3, MYH7, MYL4, MYOG, MYOM2,
MYOT, NDRG4, NRAP, NREP, OGN, PCOLCE, PDK4, PDLIM3, POSTN, PSAT1, PYGM, REEP1, RRAD, RRM2, RTN2, SERPINE1, SH3BGR, SLN, SPP1, SYNPO2L, TGM2, THBS4, TIMP1, TNC, TNNT1,
TNNT2, TUBB6, TYROBP
